Relations of Homo sapiens DNAJC3 in curated interaction databases, through Pathway Commons

DNAJC3 interacts with ACP1 (BioGRID) [PMID 33957083]; ADGRV1 (BioGRID) [PMID 33961781]; AKAP1 (BioGRID) [PMID 34079125]; ALK (IntAct/BioGRID) [PMID 35384245]; ANPEP (BioGRID) [PMID 34709727]; ARHGAP1 (BioGRID) [PMID 35831314]; ARSA (BioGRID) [PMID 33961781]; ATP6V1A (BioGRID) [PMID 35831314]; B4GALT4 (BioGRID) [PMID 33961781]; BCAP31 (BioGRID) [PMID 33957083]; BRICD5 (BioGRID) [PMID 33961781]; CALR (BioGRID) [PMID 33957083]; CALR3 (BioGRID) [PMID 34079125]; CALU (BioGRID) [PMID 33957083, 34079125]; CAMSAP2 (BioGRID) [PMID 35831314]; CANX (BioGRID) [PMID 33957083]; CASQ2 (IntAct/BioGRID) [PMID 30021884]; CCT6A (BioGRID) [PMID 35831314]; CDHR4 (BioGRID) [PMID 33961781]; CKAP4 (BioGRID) [PMID 33957083]; CLCC1 (BioGRID) [PMID 33957083]; CLEC18A (BioGRID) [PMID 26186194]; CLEC4E (BioGRID) [PMID 34709727]; CNBP (BioGRID) [PMID 35831314]; CNPY2 (BioGRID) [PMID 33957083].
DNAJC3 interacts with CNPY3 (BioGRID) [PMID 36966971]; COLGALT1 (BioGRID) [PMID 33957083]; CORO1C (BioGRID) [PMID 35831314]; CREB1 (BioGRID) [PMID 35831314]; CTSS (BioGRID) [PMID 34709727]; DDOST (BioGRID) [PMID 33957083]; DDR2 (IntAct/BioGRID) [PMID 35384245]; DEDD (BioGRID) [PMID 33961781]; DNAJA2 (BioGRID) [PMID 33957083]; DNAJA4 (BioGRID) [PMID 33957083]; DNAJB1 (BioGRID/HPRD) [PMID 9920933, 35831314]; DNAJB11 (BioGRID) [PMID 33957083, 35831314]; DNAJB12 (BioGRID) [PMID 33957083]; DNAJB5 (BioGRID) [PMID 33957083]; DNAJB6 (BioGRID) [PMID 33957083]; DNAJB9 (BioGRID) [PMID 33961781]; DNAJC1 (BioGRID) [PMID 33957083]; DNAJC10 (BioGRID) [PMID 33957083]; DNAJC16 (BioGRID) [PMID 33957083]; DNAJC7 (BioGRID) [PMID 33957083]; DPP4 (BioGRID) [PMID 34709727]; ECEL1 (BioGRID) [PMID 33961781]; EDEM1 (BioGRID) [PMID 32423001]; EFL1 (BioGRID) [PMID 35831314]; EGFR (BioGRID) [PMID 35384245].
DNAJC3 interacts with EIF2AK2 (BioGRID/HPRD) [PMID 8576172, 9447982, 11526399]; EIF2AK3 (BioGRID/HPRD) [PMID 12446838]; EMC1 (BioGRID) [PMID 33957083]; EMC2 (BioGRID) [PMID 33957083]; EMC7 (BioGRID) [PMID 33957083]; EPHA10 (IntAct/BioGRID) [PMID 35384245]; EPHA7 (BioGRID) [PMID 33961781]; ERAP2 (BioGRID) [PMID 33957083]; ERN2 (IntAct/BioGRID) [PMID 32707033]; ERO1A (BioGRID) [PMID 33957083]; ERP29 (BioGRID) [PMID 33957083]; FCN3 (BioGRID) [PMID 33961781]; FGFR1 (BioGRID) [PMID 35384245]; FKBP10 (BioGRID) [PMID 33957083]; FKBP8 (BioGRID) [PMID 33957083]; FUT8 (BioGRID) [PMID 33961781]; GANAB (BioGRID) [PMID 33957083]; GGH (BioGRID) [PMID 33961781]; GLB1L2 (BioGRID) [PMID 33961781]; GRAMD1A (BioGRID) [PMID 33957083]; GRPEL1 (BioGRID) [PMID 26344197]; GSR (BioGRID) [PMID 33957083]; GUSB (BioGRID) [PMID 33957083]; HEXA (BioGRID) [PMID 35831314]; HLA-DRB3 (BioGRID) [PMID 33961781].
DNAJC3 interacts with HNRNPH3 (BioGRID) [PMID 35831314]; HNRNPL (BioGRID) [PMID 28611215]; HNRNPR (BioGRID) [PMID 35831314]; HSP90B1 (BioGRID) [PMID 33957083]; HSPA14 (BioGRID) [PMID 26344197]; HSPA1A (HPRD) [PMID 9920933]; HSPA1B (HPRD) [PMID 9920933]; HSPA1L (BioGRID) [PMID 33957083]; HSPA4 (BioGRID) [PMID 11116152, 26344197]; HSPA5 (BioGRID) [PMID 26085089, 33957083]; HSPA8 (BioGRID) [PMID 11116152, 26344197, 35831314]; HSPA9 (BioGRID) [PMID 26344197]; HSPH1 (BioGRID) [PMID 26344197]; HTRA4 (IntAct/BioGRID) [PMID 31470122]; HYOU1 (BioGRID) [PMID 26344197, 33957083]; IDS (BioGRID) [PMID 33961781]; IGF1R (IntAct/BioGRID) [PMID 35384245]; IKBIP (BioGRID) [PMID 33957083]; IL12RB1 (BioGRID) [PMID 33961781]; IMPDH2 (BioGRID) [PMID 33957083]; INPP4B (BioGRID) [PMID 35831314]; INS (BioGRID) [PMID 32457219]; INSR (IntAct/BioGRID) [PMID 35384245]; KRT18 (BioGRID) [PMID 35831314]; LAMC1 (BioGRID) [PMID 33957083].
DNAJC3 interacts with LAMP1 (IntAct/BioGRID) [PMID 29568061]; LMAN1 (BioGRID) [PMID 33957083]; LMBR1L (BioGRID) [PMID 31073040]; LMNA (BioGRID) [PMID 35831314]; LONP1 (BioGRID) [PMID 35831314]; LRPAP1 (BioGRID) [PMID 33957083]; LRRC59 (BioGRID) [PMID 34079125]; MAGT1 (BioGRID) [PMID 33957083]; MATN3 (IntAct) [PMID 23956175]; MET (IntAct/BioGRID) [PMID 35384245]; MFAP4 (BioGRID) [PMID 33961781]; MGAT5 (BioGRID) [PMID 33961781]; MIA3 (BioGRID) [PMID 33957083]; MLEC (BioGRID) [PMID 33957083]; MOGS (BioGRID) [PMID 33957083]; NDC80 (BioGRID) [PMID 35831314]; NFIC (BioGRID) [PMID 35831314]; NOMO2 (BioGRID) [PMID 33957083]; NSUN2 (BioGRID) [PMID 35831314]; NTRK3 (IntAct/BioGRID) [PMID 35384245]; NUCB2 (BioGRID) [PMID 33957083]; NUDT5 (BioGRID) [PMID 35831314]; NUP210 (BioGRID) [PMID 33957083]; NUTM2F (IntAct) [PMID 35016035]; OGT (BioGRID) [PMID 32994395].
DNAJC3 interacts with OLFML2B (BioGRID) [PMID 33961781]; P3H1 (BioGRID) [PMID 33957083]; P4HA1 (BioGRID) [PMID 33957083]; P4HB (BioGRID) [PMID 26344197, 33957083]; PARK7 (BioGRID) [PMID 33957083]; PCDHB3 (BioGRID) [PMID 33961781]; PCDHB7 (BioGRID) [PMID 33961781]; PCK1 (BioGRID) [PMID 33961781]; PCNA (BioGRID) [PMID 35831314]; PDIA3 (BioGRID) [PMID 33957083]; PDIA4 (BioGRID) [PMID 33957083, 34079125]; PDIA6 (BioGRID) [PMID 26344197, 33957083]; PLCB3 (BioGRID) [PMID 35831314]; PLCG1 (BioGRID) [PMID 35831314]; PLD3 (BioGRID) [PMID 33957083]; PLD4 (BioGRID) [PMID 35007762]; PLEKHA4 (BioGRID) [PMID 31091453]; PLOD1 (BioGRID) [PMID 33957083]; PLOD2 (BioGRID) [PMID 33957083]; PLOD3 (BioGRID) [PMID 33957083]; POGLUT3 (BioGRID) [PMID 33957083]; PON2 (BioGRID) [PMID 33957083]; PPIB (BioGRID) [PMID 33957083]; PRDX4 (BioGRID) [PMID 33957083]; PRKCSH (BioGRID) [PMID 33957083].
DNAJC3 interacts with PRKN (BioGRID) [PMID 35256949, 35509820]; PRNP (BioGRID) [PMID 36543142]; PRSS50 (BioGRID) [PMID 33961781]; PTPRO (IntAct/BioGRID) [PMID 28330616, 28675297]; PYGM (BioGRID) [PMID 33961781]; RABL6 (IntAct/BioGRID) [PMID 30021884]; RCN1 (BioGRID) [PMID 33957083]; ROCK1 (BioGRID) [PMID 35831314]; ROCK2 (BioGRID) [PMID 35831314]; ROS1 (IntAct/BioGRID) [PMID 35384245]; RPN1 (BioGRID) [PMID 33957083]; SCN4A (IntAct/BioGRID) [PMID 30021884]; SDF2L1 (BioGRID) [PMID 33957083]; SEC61B (BioGRID) [PMID 33957083, 34079125]; SEC63 (BioGRID) [PMID 33957083]; SEPTIN11 (BioGRID) [PMID 35831314]; SEPTIN2 (BioGRID) [PMID 35831314]; SEPTIN7 (BioGRID) [PMID 35831314]; SFTPC (BioGRID) [PMID 33961781]; SIAE (BioGRID) [PMID 33961781]; SLC16A11 (IntAct) [PMID 28666119]; SMAD4 (BioGRID) [PMID 31932471]; SP1 (BioGRID) [PMID 35831314]; STT3B (BioGRID) [PMID 33957083]; SYNE3 (BioGRID) [PMID 34079125].
DNAJC3 interacts with TAF1 (BIND) [PMID 12808131]; TCN2 (BioGRID) [PMID 33961781]; TCTN1 (IntAct/BioGRID) [PMID 26638075]; TCTN3 (IntAct/BioGRID) [PMID 26638075]; TENM3 (BioGRID) [PMID 33961781]; TGOLN2 (BioGRID) [PMID 35696571]; THAP12 (BioGRID/HPRD) [PMID 9447982, 12269832]; TIRAP (HPRD) [PMID 11526399]; TMEM106B (BioGRID) [PMID 33545068]; TMEM231 (BioGRID) [PMID 33957083]; TMTC3 (BioGRID) [PMID 33957083]; TMX1 (BioGRID) [PMID 33957083]; TOR1A (BioGRID) [PMID 33957083]; TOR1AIP1 (BioGRID) [PMID 33957083]; TRGV3 (BioGRID) [PMID 33961781]; TRIM25 (BioGRID) [PMID 29117863]; TRIM28 (BioGRID) [PMID 29955894]; TRIM67 (BioGRID) [PMID 36215168]; TTC13 (BioGRID) [PMID 33957083]; TUBB4A (BioGRID) [PMID 33957083]; TXNDC5 (BioGRID) [PMID 33957083]; TYRO3 (IntAct/BioGRID) [PMID 35384245]; UBA1 (BioGRID) [PMID 35831314]; UGGT1 (BioGRID) [PMID 33957083]; UGGT2 (BioGRID) [PMID 33957083].
DNAJC3 interacts with VAPA (BioGRID) [PMID 34079125]; WNT10A (BioGRID) [PMID 33961781]; WNT10B (BioGRID) [PMID 33961781]; WNT3A (BioGRID) [PMID 33961781]; WNT7A (BioGRID) [PMID 33961781]; ZFYVE1 (BioGRID) [PMID 33499712]; ZRANB1 (BioGRID) [PMID 35944360].
DNAJC3 is in a complex with DNAJB1 (CORUM) [PMID 9920933]; HSPA8 (CORUM) [PMID 9920933].